Organism: Mus musculus
Source: SMPDB, Enrichment Map gene sets
Note: members projected from human orthologs

Genes (2):
Ace, Agt

Pathway: Benazepril Action Pathway
Identifier: SMP0000145
